# HES6 (hes family bHLH transcription factor 6)

Organism: Homo sapiens
Source: ChEA3 tissue library, innate immunity
Content: genes co-expressed with the factor in samples of this tissue

Co-expressed genes (300):
NEUROG2, DCC, RELN, TAGLN3, IGFBPL1, VGLL3, FIGN, ZIC3, EDNRB, STK39, ZNF608, KCNQ3, TMEM47, NTRK2, EFNB2, SEPTIN11, POU3F4, KIF21A, POU3F2, PLP1, SOX9, PPP1R9A, LRRC4C, CNTN2, FZD3,
NCKAP5, MAGI3, MAP6, AFDN, MMP15, LIFR, DDAH1, MASP1, MTCL1, PON2, FLRT3, CADM3, MEX3A, FIBIN, WNT3, CBX5, NHLH1, RFX3, TENM3, TMEFF1, VANGL2, CRISPLD1, DACH1, TOX3, FGFBP3,
ERBB4, MID1, RND2, ATRNL1, ASCL1, MYEF2, WNT7A, ID4, SNCAIP, LRP4, LRP2, PFN2, COL4A5, PAX3, MAGI1, SOX1, KDM1A, GOLGA2P10, CDH2, RCN2, KCTD3, CACHD1, GLI3, ROBO1, ELMOD1,
NFIA, MPDZ, EML5, CLVS2, KIAA1549L, SCRN1, AUTS2, ADGRA3, GRIA4, LRRN3, ATP2B4, PLCH1, NBEA, TRIM45, PDE3A, ABAT, NAP1L1, SOX11, TENM1, TMEM200C, GPM6B, SLC35F1, FNBP1L, HABP4, GRIA3,
PGAP1, ANKRD50, THSD7A, PODXL, ZFHX4, CRB2, ADGRB3, STOX2, PARD3B, KIF1B, CDO1, GAB1, ZIC1, ARHGAP21, FAT3, ASXL3, TFAP2B, ADAM22, HEY1, SGCB, TMEFF2, CTNND2, KIT, CELSR2, SCHIP1,
SCN3A, TTYH1, PTPN21, PCDHB10, LRRC7, FOXP2, SEPTIN3, PCYT1B, RHBDL3, GAREM1, PDE9A, CFDP1, ELAVL2, PCDHB2, SDK1, TRIM2, MBOAT2, MN1, GOLGA6L9, KLHL23, ZNF711, SOX4, RCN1, NINL, CSRNP3,
MMP16, RCOR2, PIK3R3, CXXC4, ENAH, AKAP6, ADGRL2, SERTAD4, JAM2, MEGF10, RUNX1T1, GPR161, NEO1, PCDHA6, MAPK10, RUFY3, PCDH18, NOS1AP, ADCY1, TMTC4, HMGN1, NOVA2, PPFIA2, CBX1, CCDC102B,
LRCH2, UNC5D, ROBO2, APP, DCX, PHF21B, ILDR2, DZIP1, PTPRF, MAP2, POU3F3, NRG3, PTN, RP3-403A15.5, TMEM132C, PAK3, ST8SIA1, TJP1, RBFOX2, CADM4, NR3C2, CNN3, PDZRN3, QKI, HMGCS1,
CAMK4, RFX4, IRX2, SOBP, NADK2, IGSF3, CHST3, NETO2, PDE1C, NUCKS1, PABPC5, LRATD2, EPB41L4B, CACNA2D1, LHFPL6, AKT3, DCLK2, COL11A1, KIF3A, MIR9-1HG, MYH10, EPHA5, ZIC2, NES, DPP10,
MTCL3, CMTM4, FSTL5, BNIP3, ABI2, SLAIN1, TMEM178B, LIX1L, GRIA1, ZIC5, KAZN, TENM2, PREX2, PTPRG, TTC3, WNK3, KIF1A, ZIC4, KLHDC8A, SPTBN1, LRATD1, TMEM108, PCDH17, KIF5A, SYT11,
IGSF11, ZNF536, PTPRD, ST8SIA2, ZBTB18, ADCYAP1R1, CASK, PCDH15, MCC, ADGRL3, BCL9, SEMA6A, ARHGEF25, CRACD, LAMA2, BOC, MAP4K4, WDR27, SPTBN2, DLG5, GOLGA2P7, PEG3, FAT4, LRP6, LIMCH1,
FAM171A1, PIP4K2B, MSI2, PTPRZ1, SMARCA1, CASD1, SMC3, GRID2, WWTR1, CXADR, TUBB2B, PLXNA2, DNALI1, PTPN11, CHRDL1, EFNB3, PCDH10, CNTN1, PCDHB5, ZFYVE9, MTURN, HTATSF1, IRX1, SLC16A14, ITSN1
